H2AFV
Homo sapiens, miEAA, NPInter mature

microRNAs (110):
hsa-miR-100-5p, hsa-miR-101-3p, hsa-miR-106a-3p, hsa-miR-10a-3p, hsa-miR-1193, hsa-miR-1207-3p, hsa-miR-1208, hsa-miR-1236-3p, hsa-miR-1237-3p, hsa-miR-1248, hsa-miR-1264, hsa-miR-1265, hsa-miR-1266-5p, hsa-miR-1267, hsa-miR-127-3p, hsa-miR-1294, hsa-miR-136-3p, hsa-miR-139-3p, hsa-miR-144-3p, hsa-miR-146a-3p, hsa-miR-146b-3p, hsa-miR-17-3p, hsa-miR-181a-3p, hsa-miR-181b-5p, hsa-miR-181c-3p,
hsa-miR-181d-5p, hsa-miR-1825, hsa-miR-197-3p, hsa-miR-200c-3p, hsa-miR-2053, hsa-miR-2054, hsa-miR-20a-3p, hsa-miR-20b-3p, hsa-miR-2115-3p, hsa-miR-2355-5p, hsa-miR-296-3p, hsa-miR-302a-3p, hsa-miR-302b-3p, hsa-miR-302c-3p, hsa-miR-302d-3p, hsa-miR-302e, hsa-miR-3065-3p, hsa-miR-30a-3p, hsa-miR-31-3p, hsa-miR-3121-3p, hsa-miR-3140-3p, hsa-miR-3144-3p, hsa-miR-3162-5p, hsa-miR-3182, hsa-miR-3183,
hsa-miR-32-3p, hsa-miR-320a-3p, hsa-miR-320b, hsa-miR-320c, hsa-miR-320d, hsa-miR-324-3p, hsa-miR-338-3p, hsa-miR-33a-3p, hsa-miR-34a-3p, hsa-miR-367-3p, hsa-miR-373-3p, hsa-miR-380-3p, hsa-miR-424-3p, hsa-miR-4262, hsa-miR-4273, hsa-miR-4286, hsa-miR-4287, hsa-miR-4307, hsa-miR-4308, hsa-miR-4328, hsa-miR-452-3p, hsa-miR-488-3p, hsa-miR-493-3p, hsa-miR-494-3p, hsa-miR-518a-3p,
hsa-miR-518b, hsa-miR-518c-3p, hsa-miR-518d-3p, hsa-miR-518e-3p, hsa-miR-518f-3p, hsa-miR-520a-3p, hsa-miR-545-3p, hsa-miR-548g-3p, hsa-miR-548q, hsa-miR-548t-5p, hsa-miR-550a-3p, hsa-miR-551b-3p, hsa-miR-556-3p, hsa-miR-579-3p, hsa-miR-582-3p, hsa-miR-587, hsa-miR-595, hsa-miR-607, hsa-miR-610, hsa-miR-615-3p, hsa-miR-616-3p, hsa-miR-626, hsa-miR-634, hsa-miR-642a-5p, hsa-miR-646,
hsa-miR-655-3p, hsa-miR-660-5p, hsa-miR-7-2-3p, hsa-miR-759, hsa-miR-874-3p, hsa-miR-885-3p, hsa-miR-888-3p, hsa-miR-93-3p, hsa-miR-935, hsa-miR-98-5p
